Organism: Drosophila melanogaster
Source: Gene Ontology annotations
Aspect: molecular function
Evidence codes: IBA biological aspect of ancestor; IEA electronic annotation; IMP mutant phenotype

Genes annotated directly (1):
- Gale (UDP-galactose 4'-epimerase): enables, IMP PMID:20519568; IMP PMID:22654673; IEA; IBA

GO term: UDP-glucose 4-epimerase activity
Catalysis of the reaction: UDP-glucose = UDP-galactose.
Identifier: GO:0003978
Parent terms: is a racemase and epimerase activity, acting on carbohydrates and derivatives
